# BERGAPTEN

Organism: Homo sapiens
Source: Probes & Drugs

Targets (19):
- LEF: biochemical pActivity 4.5
- TAS2R10 (taste 2 receptor member 10): agonist; biochemical pActivity 5.55
- DYRK1A (dual specificity tyrosine phosphorylation regulated kinase 1A): biochemical pActivity 5.83
- CYP1A1 (cytochrome P450 family 1 subfamily A member 1): cellular pActivity 7.16
- CYP2C19 (cytochrome P450 family 2 subfamily C member 19): biochemical pActivity 5.5
- ALDH1A1 (aldehyde dehydrogenase 1 family member A1): biochemical pActivity 4.55
- KCNA2 (potassium voltage-gated channel subfamily A member 2): biochemical pActivity 4.39
- CYP2C9 (cytochrome P450 family 2 subfamily C member 9): biochemical pActivity 5.3
- CYP1A2 (cytochrome P450 family 1 subfamily A member 2): cellular pActivity 7.14
- CYP1B1 (cytochrome P450 family 1 subfamily B member 1): cellular pActivity 4.82
- TSHR (thyroid stimulating hormone receptor): biochemical pActivity 5.4
- ADORA3 (adenosine A3 receptor): biochemical pActivity 4.62
- CYP2D6 (cytochrome P450 family 2 subfamily D member 6 (gene/pseudogene)): biochemical pActivity 5.7
- KDM4E (lysine demethylase 4E): biochemical pActivity 4.4
- CYP3A4 (cytochrome P450 family 3 subfamily A member 4): biochemical pActivity 5.0
- HSD17B10 (hydroxysteroid 17-beta dehydrogenase 10): biochemical pActivity 4.4
- MAOA (monoamine oxidase A): biochemical pActivity 4.86
- PGR (progesterone receptor): biochemical pActivity 4.91
- CYP2A6 (cytochrome P450 family 2 subfamily A member 6): biochemical pActivity 4.92
